# cell-substrate adhesion

Organism: Xenopus laevis
Source: Gene Ontology annotations
Aspect: biological process
Evidence codes: ISS sequence or structural similarity

The attachment of a cell to the underlying substrate via adhesion molecules.

Genes annotated directly (1):
- ephb1.S (EPH receptor B1 S homeolog): acts upstream of or within, ISS

Further genes annotated to more specific terms (15):
- epdr1.L (ependymin related 1 L homeolog)
- fzd4.S (frizzled class receptor 4 S homeolog)
- lama5.L (laminin subunit alpha 5 L homeolog)
- lims1.L (LIM-type zinc finger domains 1 L homeolog)
- lims1.S (LIM-type zinc finger domains 1 S homeolog)
- nid1.L (nidogen 1 L homeolog)
- nid1.S (nidogen 1 S homeolog)
- nid2.L (nidogen 2 L homeolog)
- nid2.S (nidogen 2 S homeolog)
- popdc1.L (popeye domain cAMP effector 1 L homeolog)
- popdc1.S (popeye domain cAMP effector 1 S homeolog)
- sned1.L (sushi, nidogen and EGF-like domains 1 L homeolog)
- tecta.2.S (tectorin alpha, gene 2 S homeolog)
- tecta.L (tectorin alpha gene 1 L homeolog)
- tecta.S (tectorin alpha gene 1 S homeolog)

Identifier: GO:0031589
Parent terms: is a cell adhesion
Child terms with annotated genes: cell-matrix adhesion (11); substrate adhesion-dependent cell spreading (4)
